Charcot-Marie-Tooth disease axonal type 2C
Homo sapiens, Rat Genome Database disease ontology annotations

A Charcot-Marie-Tooth disease type 2 that has material basis in heterozygous mutation in the TRPV4 gene on chromosome 12q24.

Identifier: DOID:0110182
Synonyms: autosomal cominant axonal Charcot-Marie-Tooth disease type 2C; autosomal dominant axonal Charcot-Marie-Tooth disease, type 2C; autosomal dominant Charcot-Marie-Tooth disease type 2C; Charcot-Marie-Tooth disease type 2C; Charcot-Marie-Tooth neuropathy, type 2C; CMT2C
Parent terms: is a Charcot-Marie-Tooth disease type 2; is a autosomal dominant disease
Evidence codes: EXP inferred from experiment; IAGP association of genotype and phenotype

Genes annotated directly (3):
- GDAP1 (ganglioside induced differentiation associated protein 1): IAGP PMID:21365284
- NEFH (neurofilament heavy chain): IAGP from ClinVar PMID:25741868
- TRPV4 (transient receptor potential cation channel subfamily V member 4): EXP from CTD PMID:20037586; IAGP from ClinVar; IAGP from OMIM; 27 more
